activation of cysteine-type endopeptidase activity involved in apoptotic process by cytochrome c
Homo sapiens, miEAA, miRPathDB GO Biological process mature

microRNAs (3):
- hsa-miR-2861
- hsa-miR-148a-3p
- hsa-miR-34a-5p
